Organism: Homo sapiens
Source: Harmonizome dataset TargetScan Predicted Nonconserved microRNA Targets
Set type: microRNA
Association: target gene-microRNA associations predicted using nonconserved miRNA seed sequences
Measurement: association by computational motif search

Genes (880):
MCTP2, MAPK9, TFB1M, ALAD, PCDHGA8, CHL1, OLFM4, GPC6, SPATA4, TUBB2B, DEK, CRLS1, SPOPL, PIWIL4, LAT2, GALNT3, IL23A, BTBD18, TMPO, AMFR, AMD1, WEE1, SEPHS2, RBM7, SEC11C,
ZNF555, ZBED11, DCAF8L1, FADS1, TTC13, TOPAZ1, OCLN, POGLUT3, C1GALT1C1, REDIC1, PWWP3B, RSPRY1, SALL4, RSL1D1, ZFYVE16, NAA25, C22orf39, ST7, TERF2IP, TBC1D15, C15orf40, RFX3, P4HA3, C10orf88, LCORL,
CRTAP, KDM7A, SAMD8, C5orf22, ZNF503, LBR, COPA, BCL6, ESRRG, PHTF2, CCDC18, ZBTB11, NDST3, FGG, C18orf63, SPDYA, PCDHB5, NBPF14, EEF1E1, PPIE, PTPN22, FANCF, CEP83, WDR5B, FNBP1L,
LARP7, PTK2, NBPF3, KCNC1, SLC12A1, DGKH, FCHO2, DDHD1, SAXO6, CAV1, PRIM2, ZNF507, PARP11, COX15, GPN1, BET1, HS3ST5, ANKRD30A, NLRP3, SH3KBP1, PAIP1, ZNF830, NUGGC, TMEM255A, SLC23A1,
FBXO15, RAB6D, ANKDD1A, PSIP1, MPHOSPH8, VIRMA, FAM185A, GHR, PSMC2, NAA15, ALKAL1, SKIC3, C17orf100, USO1, PRAME, ZFY, PNO1, STAP1, ACVR2A, LYSMD3, MTHFS, CKAP2, ZNF594, FOXD4L3, RBBP4,
FOXD4L6, KIF23, ALDH3A2, CNTNAP3, TRPC3, DLGAP2, TNFRSF11A, CFAP206, CAMSAP2, ST3GAL5, TMEM215, PABPC4L, CTAGE1, LRRC49, EGLN1, ST20-MTHFS, CSTF2, SEC61A2, GULP1, CLINT1, ZNF417, ZC2HC1A, ZNF766, HNMT, SIAH1,
WWP1, SLAMF7, OR51E2, SYNPO2, TPM1, UTS2B, WNT16, ELMOD2, SELENOH, ZNF331, UVSSA, LRRC18, IGF1, FAM135A, HCN1, TP53, TSPAN2, DDX10, TMEM230, ANP32A, FGFR2, NPY5R, ZC3H12D, UBXN2B, PSMD10,
SPINK2, NSL1, PIK3C3, PRSS55, MORN2, ATP6V0A2, ATOSA, NMU, ETV5, LUZP4, RBM41, PIGF, TRIM23, DTD2, KIF4A, ST8SIA4, PRKAG2, PIK3R4, PIEZO2, BTN3A1, NPAS3, ABTB3, GOLT1B, CCDC126, RLIG1,
TRHDE, SCAF11, RELL1, FNDC3B, WDR36, DZANK1, DIRC1, YME1L1, ZNF263, LAMP2, KALRN, MEI1, ERLIN1, SCCPDH, NUCKS1, VWA8, JAKMIP2, PRRC1, CNRIP1, SCD5, ESCO2, ZBTB21, CNTN4, LZTFL1, HSD17B4,
SH3BGRL, NCOA7, MFAP3, TAC1, CXCL10, CNNM2, GPX8, CDK19, MKRN1, IL2RB, CXCR2, IL2RA, ATXN7L1, CRIM1, GRB10, NME9, RBM46, TSPYL1, PIH1D1, HASPIN, MAGEH1, PRELID3B, CAT, ANKRD65, SERPINA7,
RNF128, SOSTDC1, PWP2, PCDHB6, PSPC1, HGF, ABRA, EYA2, IPO5, STX11, CWC22, IPCEF1, ZNF605, ALG11, EPB41L5, HIF1A, GDA, PAX9, GCNT1, THUMPD3, TCN1, LRCH2, TC2N, DCAF10, PBOV1,
NRG3, TFAM, RTTN, AKR1D1, SLITRK2, LIMK2, RHOBTB1, GORAB, CNTNAP3B, CORIN, FMO2, ASB15, MIS18BP1, DCHS2, CEP126, C2orf69, BRWD1, MTPAP, SEMA6D, RBPMS, CHAMP1, RIMS4, ZNF782, DNAAF5, RGS18,
VPS29, ELOC, SAA2, KRTAP24-1, PDE6A, TRAPPC11, IDS, ZNF785, ACE2, PLA2G4D, HUS1B, C3orf38, SAV1, TSR2, VAPB, PLIN2, RPL31, TRMT5, ALKBH8, IL22RA2, RNF180, LIG4, GLRB, ERC2, DDX20,
HAS2, MAP2K6, SOX30, CLCN4, SLC15A5, ANKRD17, CXCL1, PRY2, SLC37A3, PRDM10, ADH4, CEP44, SMPDL3A, CEP63, PGGT1B, ZNF718, MYEF2, HBS1L, SLCO3A1, FBXO5, PNISR, PRCC, PTEN, PRY, ADAMTS5,
KBTBD11, PAPSS2, SMIM9, LATS1, MARK1, COL3A1, ACACB, TRAPPC13, RABGGTB, FCMR, TTC17, ESM1, FAN1, EXD2, FLRT3, GAN, ITFG1, MAN2A1, SLC7A7, RGS2, ULBP1, RASA1, CDCA7, BNIP3L, KIAA0825,
ANGPTL7, CMPK2, SLC36A3, PTPRJ, PYHIN1, RIMS3, CHM, KCTD3, WDR3, POLDIP2, FAM186A, ZNF721, FCRLA, HSPA1A, LMOD3, AMBN, DLX2, SYPL1, OXGR1, RFX2, HGC6.3, ZDBF2, ID4, FAM149B1, CITED2,
CAVIN2, ZNF749, SUSD5, SERP1, DTNB, PRKAA2, THSD7B, PAFAH2, ZNF140, GCFC2, CCT6A, AMIGO1, CDC20B, HNRNPK, LNX1, TFB2M, POLA1, TSHZ2, MALT1, CCDC102B, RBIS, DSTYK, ZIC2, TRAF5, ZNF41,
VMA21, BRD10, ADNP2, LDLRAD4, NEFL, ERAS, ARMCX2, DARS2, UAP1, DPH6, ACSM2A, PADI2, PPP1R3C, LIN54, EN2, SACS, SLC25A3, KCNQ5, BLOC1S6, SFXN2, PDLIM2, SSX2IP, ZNF287, ENPP6, USP13,
SYAP1, CRPPA, SNRPA1, FBXO28, ERO1A, MEGF10, ZNF800, HECTD2, HUS1, ZNF106, CAMKK2, DEMA1, CTDSPL2, OTUD1, SLCO1A2, FKTN, MBTPS2, PAM, TGFBR1, CHRNA3, RWDD4, CD164, MAGEA4, HMGCR, RMI2,
WDR17, PCDHA1, C1orf52, ATP5MC3, DAZL, NPAT, PRDM2, GGPS1, GOLGA4, CCDC121, ENPP5, ARHGEF38, KIF4B, TLR6, SLC22A15, ARL6IP6, CLDN1, AMACR, PPM1A, KLHL5, LRP11, WDR89, TNRC6B, KCNMA1, TMEM67,
CLIP1, MINAR1, ERCC8, SNX6, CD1D, PRPF4, ZNF329, KHDRBS3, ZNF670, TMPRSS11E, TLN2, C1QTNF7, CENPE, QKI, MINDY3, SHOC2, PRUNE2, PHRF1, ADGRL4, TARDBP, ABCE1, ARMH3, TAB2, CCL8, ATP11C,
LAMC2, SLC7A6OS, ABCD2, MAP10, CDH1, PIK3CG, KLF11, PLOD2, MAFK, AMER3, RNF170, TBC1D3F, NEK6, PTGER2, MAP4, CA3, PDHB, TBC1D3, GPR83, FNDC5, RPAP3, COPS8, NRIP1, PTGER4, COPS2,
ZNF337, GMNC, TBC1D3C, MIOS, SPAG1, GNPNAT1, NALF1, ADH7, ZNF549, VSIG1, DRD1, TGOLN2, KRT38, HACE1, TBC1D3H, EBF2, EIF5, ATP6V1G1, KIAA0586, VEZT, TOX, SETX, FOXN4, BKGD, TMEM106B,
SCN7A, TBC1D3B, MLLT10, TIA1, PTPDC1, PGRMC2, TMPRSS4, CD44, RAMAC, PTGR3, CSNK2A1, PRKX, ZC3H12C, GRIA4, USP15, ZNF619, NFKBIZ, SLC25A26, PNRC2, MAEA, NDUFA12, TLK2, PHKB, MAP3K7, PLEKHF2,
CREG2, ZC3H15, POLR3F, ANAPC13, PKIB, WDR48, U2SURP, EMCN, COL21A1, LARP4, KIF3A, TSPAN18, TGFBI, TBKBP1, GEMIN4, RO60, BCAS3, IFI16, OSBPL8, AK4, CHD6, TRIM4, TAF4B, ABCA12, ANXA4,
HDHD2, MSANTD4, THSD4, ZKSCAN1, ARL6IP1, UBLCP1, USP33, IER3IP1, CCDC74B, CCDC74A, RCOR3, FBXO25, PNMA8A, ZNF621, TRPM6, MTMR2, KLHL1, HDX, ZHX1, KIAA1549, ORC2, MYNN, CREBZF, NFRKB, DYNC1LI2,
SMC4, FRMPD2, TAOK1, DYRK2, ELL2, ZNF280D, RIOK2, CCNF, RMND5B, GTF3C3, MPP1, GLCE, PRSS35, ARL1, ZIM3, AZI2, UQCC6, UBA5, SCOC, ZNF664, DPP4, MACIR, EMB, BCL2L15, ARHGEF15,
BZW1, RAD18, MAP7D3, SIGLEC1, PRR23C, TRMT1L, COL15A1, ENSA, RANGRF, BMPER, ARMC8, RMDN1, CLOCK, CLVS1, TMEM170B, GATAD2A, DSE, NECAP2, GRAMD2B, AFAP1L2, RIPK4, CDK2, PAQR3, KLHL15, VGLL2,
PDZD2, STAT1, RCAN2, GK5, SLC35F5, ZIC4, KYAT3, FDXACB1, SMARCA2, PLEKHA5, SOWAHA, USP46, STIM2, BLTP3B, RRM2, CSRNP3, USP10, PTAR1, CLDN23, PPHLN1, ZNF333, EDARADD, ZNF470, CSGALNACT2, SH2D1A,
ARL14, NUP98, LYSMD1, PFKFB2, FBLN1, PPP1R3A, TRA2A, RCBTB1, ZNF660, DCAF4L1, HOMER1, TENT5A, SMIM7, PLA2G1B, C1orf174, PDE4DIP, HNRNPH1, SRPRB, MTDH, MYCBP, VAMP7, KIAA0408, COL5A2, AP1S2, SOX9,
RBM33, NIPA2, SLC16A9, COQ10B, LRRC38, MYCT1, NET1, PGCKA1, PLXNA4, DHCR24, C15orf61, ZCCHC10, DENND1A, GRPEL1, LRRTM4, CHD9, TADA1, GYG2, MLLT11, RASSF3, SLC7A11, NPY1R, ATG16L1, HEY2, GPR158,
NIPSNAP1, OSGIN2, NOL4, ATG12, PANK1, CRIPTO, KRT80, ZWILCH, SLC43A3, LRRC69, RFTN2, ZNF596, TMEM128, NUDT11, COMMD9, UPK1B, ZBTB44, SERINC5, DGKE, DMXL2, AKAP1, MCF2, CNOT1, ENDOD1, PRDX3,
TMEM41B, LDLR, STXBP5, NDFIP2, RPL10, WBP2NL, CBFB, AKAP11, RAD21, GAPVD1, KMT5B, ZNF679, RABIF, ARFIP1, CHP1, SON, ZFP28, DNAJB9, CTSV, ABCG4, STARD3NL, PSMD14, EYS, ANAPC7, GLDN,
NIFK, PTPN11, GGA2, ITFG2, SUDS3, YAP1, GRAMD1C, GSTM3, SAMSN1, MRPL57, SLC5A3, DAGLB, RIPOR2, SPTA1, CDC25A, CEP20, ZNF705D, ZKSCAN5, CYB5B, RAB31, NSUN4, RHD, PCLO, HDAC9, MAMDC2,
ELF3, ZNF569, PTGS1, CTBP2, RNF212, COX11, WDR5, ZNF540, RBMS3, LVRN, PSEN1, TMEM263, ZNF473, VPS37A, MMP12, RAD54B, HTR1D, LYSMD4, SLC40A1, KCNE4, TRIM33, NIPSNAP2, EPYC, UVRAG, SLC25A4,
ZBTB6, FBXO34, CHRDL1, SPIN1, TMEM39A

Gene list: hsa-miR-1305
microRNA 1305. microRNAs (miRNAs) are short (20-24 nt) non-coding RNAs that are involved in post-transcriptional regulation of gene expression in multicellular organisms by affecting both the stability and translation of mRNAs. miRNAs are transcribed by RNA polymerase II as part of capped and polyadenylated primary transcripts (pri-miRNAs) that can be either protein-coding or non-coding. The primary transcript is cleaved by the Drosha ribonuclease III enzyme to produce an approximately 70-nt stem-loop precursor miRNA (pre-miRNA), which is further cleaved by the cytoplasmic Dicer ribonuclease to generate the mature miRNA and antisense miRNA star (miRNA*) products. The mature miRNA is incorporated into a RNA-induced silencing complex (RISC), which recognizes target mRNAs through imperfect base pairing with the miRNA and most commonly results in translational inhibition or destabilization of the target mRNA. The RefSeq represents the predicted microRNA stem-loop. [provided by RefSeq, Sep 2009] (NCBI Entrez Gene Database, 100302270)
Link: http://www.targetscan.org/cgi-bin/targetscan/vert_70/targetscan.cgi?mirg=hsa-miR-1305
